# adult serotonergic T2 neuron

Organism: Drosophila melanogaster
Source: Alliance of Genome Resources curated wild-type expression

Adult serotonergic thoracic neuron whose cell body is located in a ventromedial and posterior position in the mesothoracic segment.

Genes expressed here (2):
- ple (pale): (adult stage, in situ reporter) PMID:27936023
- Trhn (Tryptophan hydroxylase neuronal): (adult stage, in situ reporter) PMID:27936023

Further genes annotated to more specific terms (1):
- fru (fruitless)

Identifier: FBbt:00110967
Parent terms: is a adult serotonergic neuron; is a adult VNC neuron; is a serotonergic T2 neuron
Child terms with annotated genes: adult fruitless vMS17 neuron (1)
